Organism: Homo sapiens
Source: Orphanet rare diseases and associated genes

Associated genes (2):
- AMPD1: disease-causing germline mutation(s)
- AMPD3: disease-causing germline mutation(s), PMID:8004104 PMID:11139257

Disease: Adenosine monophosphate deaminase deficiency
A rare metabolic disorder for which two forms have been described. Lack of activity of the erythrocyte isoform of adenosine monophosphate (AMP) deaminase has been described in subjects with low plasma uric acid levels without obvious clinical relevance and will not be described further. Myoadenylate deaminase deficiency is an inherited disorder of muscular energy metabolism with a lack of AMP deaminase activity in skeletal muscle. It is characterised by exercise-induced muscle pain, cramps and/or early fatigue.
Identifier: ORPHA:45
Parent terms: is a Disorder of purine metabolism; is a Neurometabolic disease; is a Mitochondrial myopathy
